Organism: Mus musculus
Source: Mouse Genome Informatics, Mammalian Phenotype annotations of single-gene genotypes

Genes whose perturbation gives this phenotype (3):
- Kcnq1 (potassium voltage-gated channel, subfamily Q, member 1): Kcnq1<tm1Apf>/Kcnq1<tm1Apf> PMID:15891643
- Pou4f3 (POU domain, class 4, transcription factor 3): Pou4f3<tm1Rsd>/Pou4f3<tm1Rsd> PMID:8637595; Pou4f3<tm1Xia>/Pou4f3<tm1Xia> PMID:9735355
- Srrm4 (serine/arginine repetitive matrix 4): Srrm4<bv>/Srrm4<bv> PMID:23055939

Phenotype: absent vestibular hair cell stereocilia
complete absence of the nonmotile, actin-filled specialized microvilli (stereocilia) which are normally arrayed on vestibular hair cells in a staircase-like pattern
Identifier: MP:0004518
Parent terms: is a abnormal vestibular hair cell stereociliary bundle morphology
